Disease: Vacuolar myopathy with sarcoplasmic reticulum protein aggregates
Species: Homo sapiens
Database: Orphanet rare diseases and associated genes
Description: A rare, genetic vacuolar myopathy characterized by mild myopathy or elevated levels of creatine kinase in the blood without associated symptoms.
Identifier: ORPHA:88635
Parent terms: is a Genetic skeletal muscle disease; is a Qualitative or quantitative defects of protein SERCA1

Associated genes (1):
- CASQ1 (calsequestrin 1): disease-causing germline mutation(s), PMID:25116801
